Gene list: Lateral septal nucleus, rostral (rostroventral) part
Species: Mus musculus
Database: Enrichr library Allen Brain Atlas
Set type: genes expressed above or below the brain average in a brain structure
Resource: http://www.brain-map.org/

Up-regulated or higher (301):
Kif18b, Gpr6, Idh2, Nts, Pdyn, Cntn3, Rasgef1a, Ivns1abp, Itm2c, Stard5, Gdpd4, C11ORF96, Scn5a, Gjb4, Pex7, Rnasel, Itgad, Plb1, Ccl5, Zic2, Tm4sf20, Apold1, Odad2, Chmp1b, Ezr,
Sox4, Gbx1, Wif1, Lratd1, C1qtnf3, Nr0b2, Rerg, Ak7, Traip, Glp1r, Hydin, Mzf1, Gfra1, Trhde, Rnf20, Prkcd, Adora2a, C20ORF96, Gpr83, Zfp207, Bmp2k, Ing2, Unc79, Strn, Dgat2,
Ccnd2, Dock4, Pde9a, C2ORF44, Lmnb1, Rest, Plcb1, Ptpn5, MGC50722, Drd2, Dtl, Ptpn1, Peg10, Ano1, Zdhhc11, Pus3, Matn2, Cdhr4, Ptchd3, Reg4, Pkp4, Zfp385b, Entpd8, Pptc7, Zdbf2,
Crhr2, Rarres2, Cd274, Sh2d5, Gpr88, Dusp2, Sst, Prkca, Col9a3, Carf, Atxn1, Tut4, Tmc7, Egr1, Gpc3, Styxl2, Rarb, Pgls, Ripor3, Zic1, Ano2, Srd5a2, Pde10a, Syt4, Naaa,
Myo5b, Gal3st2, Dlx2, Pnoc, Gabrg3, Efhc1, Cdh8, Ca11, Map3k1, Spg21, S100pbp, Tfpi2, Rrm2, Rgs20, Cacna2d2, Atp2b4, Dlx6, Smurf2, Dnali1, Slc8a1, Gpr65, Gnai1, Scgb3a2, Mesp1, Nab1,
Col25a1, Galr1, Or4k1, Ttc23l, Slc10a2, Clhc1, Magel2, Slc35f1, Syt14, Trim40, Arhgap25, Mc3r, Ltbp1, Cpne5, Rhpn1, Spock3, Rgs2, Cemip2, Aqp8, Cxcl5, Sowaha, Cuzd1, Guf1, Msrb3, Pde7b,
Crybg3, Ssbp4, Abcc6, Slc32a1, Dock10, Nmrk2, Tifa, Glt6d1, Prr15l, C1ORF192, S1pr1, Mid2, ZNF502, Gnal, Oprd1, Crym, Sox2, Rhbdl3, Penk, Gpr3, Kcnj2, Mfap3, Rin1, Kcnab1, Pcdhb1,
CHST6, Nrp2, Sema5a, Gprin3, Tpo, Rasd2, Plekha7, Uhrf2, Fem1c, Sh3tc2, Bcl11b, C11ORF91, Gdpd2, Gad2, Hunk, Zfp521, Rbbp6, Serpine2, Cacng8, Dgkb, C1ORF50, Chst10, Cxcl14, Mnx1, Thbs4,
Aspm, Eri1, Tpx2, Ets2, Thrb, Gpr22, Ralyl, Kcnip2, Cpne8, Ncapg2, Serpina9, Csn3, Psma8, Prc1, Zdhhc7, KIAA1211L, Ecel1, H2ac4, Lzts1, Palmd, Dynlrb2, Calhm4, Or6s1, Adcy5, Gadd45g,
Galnt13, Cotl1, Tmem131l, Chrna2, Slc22a2, Chn2, Ly6h, Polk, Cysltr2, Clec5a, Prpsap1, Drd1, Stk26, Pgap1, Scn3a, Pla2g4f, Nxph2, Pik3c2a, Xpr1, Ascl1, Tiam2, Fgd5, Cacng5, Gnb3, Alcam,
Mfge8, Fgfbp1, Tff3, Slc12a1, Tacr1, Kcna4, Dlk2, Dek, Gkn1, Gnrh1, Bhlhb9, Rgs9, Ripor2, Cltrn, Lama3, Myo10, Ngb, Iqcg, Gldc, Col6a1, Edn1, Dgkg, Zbtb20, Tceanc, Gjd4,
Lypd1, Trpc4, Gprc5a, Lpar5, Lrit1, Htr1a, Musk, Bet1, STRA13, Hmgn1, Dynlt5, Hoxb8, Sh2d6, Cavin4, Npas2, Whrn, Cacna1e, Ric8b, Sp8, Grk5, Trp53, Clic4, C1ORF115, Gad1, Man1a,
Saxo4

Down-regulated or lower (300):
Abhd11, Acss3, Adam33, Adgrg2, Adpgk, Aen, Alkbh2, Alkbh5, Allc, Anapc1, Ankrd33, Ankrd9, Ap3s2, Ap4b1, Apba1, Arhgap24, Arhgdig, Arl6ip4, Armc7, Arrdc2, Asb13, Atg7, Bcl7b, Bend6, Bfar,
Blmh, C1ORF131, C1ORF159, C2cd3, C2ORF42, C4ORF19, C5ORF22, C7ORF55, C8ORF33, C9ORF156, Cant1, Carmil2, Cavin2, Cbr1, Ccdc102a, Ccdc127, Ccdc22, Ccdc54, Ccdc8, Ccdc82, Ccr7, Cct8, Cd40, Cdk2ap1, Cdkn2d,
Cep350, Chchd5, Ciapin1, Clk3, Cltb, Cnot4, Commd5, Cpap, Cpne1, Crisp1, Cryba1, Crybb1, Crybb2, Csnk1d, Csrnp1, Csrp3, Cstb, Cytl1, Ddi2, Ddx56, Dennd2c, Dennd4b, Denr, Deptor, Dexi,
Dffa, Dgcr2, Dlx5, Dnlz, Dqx1, Dram2, Dtx3l, Dus1l, Edf1, Efhd2, Ei24, Epm2a, Eral1, Erbb2, Exosc4, Fam178b, Fam199x, Fam89b, Fasn, Fat1, Fbxo2, Fbxo30, Fhdc1, Foxj3, Fzd9,
G6pc2, Gal3st4, Gas2, Gbf1, Gcgr, Gcsh, Ggct, Ghsr, Glb1, Gle1, Glrx5, Gps2, Greb1, Haus8, Hes3, Hlcs, Hmg20b, Hmox2, Hnf1b, Hoxd12, Hps3, Hps6, Ide, Idi1, Idnk,
Ikbkb, Impg1, Irf9, Kcnc4, Kcnn1, KIAA1522, Kif26b, Kif3c, Kif7, Krt27, Lamtor2, Lcat, Lig1, Lig3, Lipt2, Lrrc32, Lrrc49, Lrrn4cl, Lrwd1, Ltbp3, Lyrm1, Lysmd2, Mafg, Mapk9, Mastl,
Mgarp, Mlec, Mmaa, Moap1, Mob1b, Mob2, Mpp4, Mrpl39, Mrpl51, Mrps18b, Mrps27, Mrps34, Mrps35, Mtf1, Mul1, Mypn, Ndufb2, Ndufb3, Nfkbie, Nit2, Nmur1, Nop53, Nr1i3, Nsun5, Nxph4,
Obscn, Opa3, Pam16, Paqr7, Pars2, Pctp, Pdk3, Pfdn2, Pgap6, Phpt1, Pir, Pklr, Plk1, Plscr3, Pnpla2, Pnpla7, Poglut1, Pole3, Pou2af1, Pparg, Ppcs, Ppp4r1, Prmt7, Prpf8, Prr5l,
Pskh1, Ptpn22, Pxn, Rab9b, Rabep2, Rabgef1, Rap1gap2, Rara, Rassf5, Raver2, Rbfa, Rbks, Rbm38, Rbm8a, Rnd1, Rnf170, Romo1, Rps6ka6, Rrp12, Rsrc1, Rtbdn, Rtn2, Rxrb, Sack1h, Sall2,
Samd15, Samm50, Scel, Scx, Sdsl, Sec11c, Sgpp2, Sh2d3c, Shprh, Siglece, Sigmar1, Sirt3, Slc25a20, Slc35h1, Slc38a12, Slc41a2, Slco4a1, Smcr8, Smyd4, Snap91, Snf8, Snrk, Soat2, Sord, Sox21,
Srp19, Stat1, Stxbp1, Surf2, Syap1, Tas2r139, Tbc1d10b, Tcerg1, Terf2ip, Tfb1m, Timm8a1, Tmem134, Tmem147, Tmem14c, Tmem184c, Tmem208, Tmem97, Tmprss4, Trappc1, Trip4, Tsen2, Tspan12, Ttbk1, Ttc33, Ttc4,
Ttll7, Uba3, Ubxn8, Uggt1, Usp32, Utp11, Vars2, Vps18, Vsig1, Vwc2, Wnt1, Xpo4, Yars1, Yeats2, Yif1b, Zcchc2, Zfhx4, Zfp106, Zfp202, Zfp512, Zkscan6, ZNF358, ZNF764, Znhit6, Zscan29
